SMAD6
Homo sapiens, Enrichr library Enrichr Submissions TF-Gene Coocurrence

Set type: genes that most often occur with a transcription factor in gene lists submitted by users
Resource: http://amp.pharm.mssm.edu/Enrichr

Genes (299):
ABCA1 ACKR3 ACTA2 ADAMTS1 ADM AHNAK AKAP12 AMOTL2 ANXA1 ANXA2 ANXA3 AQP1 ARID5B ARL4C ATF3 ATOH8 ATP1B1 AURKB BAMBI BCL3 BCL6 BHLHE40 BMF BMP2 BMP4
BMP6 BMP7 BTG2 CADM1 CAV1 CAVIN1 CAVIN2 CCL2 CCN1 CCN2 CCND1 CCND2 CD44 CD9 CDH11 CDK6 CDKN1A CDKN1C CEBPA CEBPB CEBPD CELSR1 CHEK2 CITED2 CLU
COL18A1 COL1A1 COL1A2 COL3A1 COL4A1 COL4A2 COL5A1 CRIM1 CRISPLD2 CTDSP2 CTSH CXCL10 CXCL12 CXCR4 CXXC5 CYP1B1 DAB2 DDIT4 DDR2 DHRS3 DLC1 DNPEP DPYSL2 DPYSL3 DUSP1
DUSP5 DUSP6 ECE1 EDN1 EDNRB EFEMP1 EFNA1 EFNB2 EGLN3 EGR1 EMP1 ENC1 ENG EPAS1 EPHA2 EPHA4 ERRFI1 ETS1 ETS2 F2R F3 FADS1 FBLN2 FBN1 FGFR1
FGFR2 FGFR3 FLNB FLT1 FN1 FOS FOSL2 FOXC1 FOXO1 FST FSTL1 FZD2 FZD4 FZD7 GADD45A GADD45B GADD45G GAS6 GATA2 GATA3 GATA6 GDF15 GJA1 GLI2 GPX3
GSN HBEGF HEG1 HES1 HEY1 HHAT HMOX1 HOOK1 HOOK2 HSPB1 HSPG2 HTRA1 ICAM1 ID1 ID2 ID3 ID4 IER3 IFITM3 IGF1R IGFBP2 IGFBP3 IGFBP4 IGFBP5 IGFBP7
IRF1 IRS1 IRS2 IRX3 ITGB5 ITM2C JAG1 JUN JUNB KDR KITLG KLF2 KLF4 KLF6 KLF9 KRT18 LGALS1 LGALS3 LHFPL2 LIFR LIMCH1 LOX LOXL2 LPAR1 LRIG1
LRP1 LTBP1 MAF MAFB MCAM MECOM MGLL MLF2 MME MMP14 MMP2 MN1 MRC2 MRTFA MYC MYH9 MYLK MYO10 NAV2 NCOA3 NDRG1 NEDD9 NFIA NFIB NFIX
NFKBIA NOTCH1 NPR3 NR2F2 NR4A1 NRP1 NRP2 NT5E NUAK1 OLFML3 OSER1 PBX1 PDGFA PDGFB PDGFRA PDGFRB PDK4 PFKFB3 PGF PHLDA1 PIM1 PLK2 PLPP3 PLXNA2 PLXND1
PMEPA1 PMP22 PODXL PPARG PRG2 PRICKLE1 PRKCSH PRNP PRSS23 PTGS2 PTP4A3 PXDN RGS2 RHOB RND3 RUNX1 S100A4 SEMA3C SERPINB8 SERPINE1 SERPINE2 SERPINH1 SGK1 SLC2A1 SLC40A1
SLCO2A1 SLIT3 SMAD3 SMAD7 SMIM29 SOCS2 SOCS3 SOX4 SOX9 SPARC SPHK1 SPP1 SPRY1 SULF2 TAGLN TBX2 TBX3 TCF7L2 TGFB2 TGFBI TGFBR2 TGFBR3 TGIF1 TGM2 THBD
THBS1 TIMP3 TINAGL1 TM4SF1 TNC TNS1 TNS3 TPM1 TRIB1 TSC22D1 TSC22D3 TXNIP UNC5B VCAN VEGFA VIM VSIG2 VWF WNT5A ZFHX3 ZFP36 ZFP36L1 ZFP36L2 ZMIZ1
